# Leukemia, Myeloid, Chronic, Atypical, BCR-ABL Negative

Organism: Homo sapiens
Source: Enrichr library DisGeNET
Set type: genes associated with a disease
Resource: https://www.disgenet.org

Genes (35):
- ABL1 (ABL proto-oncogene 1, non-receptor tyrosine kinase)
- ASXL1 (ASXL transcriptional regulator 1)
- BCR (BCR activator of RhoGEF and GTPase)
- CALR (calreticulin)
- CBL (Cbl proto-oncogene)
- CCDC6 (coiled-coil domain containing 6)
- CD163 (CD163 molecule)
- CD68 (CD68 molecule)
- CEBPA (CCAAT enhancer binding protein alpha)
- CHORDC1 (cysteine and histidine rich domain containing 1)
- CNTNAP1 (contactin associated protein 1)
- CSF3 (colony stimulating factor 3)
- CSF3R (colony stimulating factor 3 receptor)
- ETNK1 (ethanolamine kinase 1)
- FANCB (FA complementation group B)
- G6PD (glucose-6-phosphate dehydrogenase)
- HNF1A (HNF1 homeobox A)
- IL3 (interleukin 3)
- JAK2 (Janus kinase 2)
- LINC01152 (long independently transcribed non-coding RNA 1152)
- MIR424 (microRNA 424)
- PAFAH1B1 (platelet activating factor acetylhydrolase 1b regulatory subunit 1)
- PCM1 (pericentriolar material 1)
- PDGFRA (platelet derived growth factor receptor alpha)
- PDGFRB (platelet derived growth factor receptor beta)
- RUNX1 (RUNX family transcription factor 1)
- RYK (receptor like tyrosine kinase)
- SETBP1 (SET binding protein 1)
- SF3B1 (splicing factor 3b subunit 1)
- SPTAN1 (spectrin alpha, non-erythrocytic 1)
- TCF7 (transcription factor 7)
- TET2 (tet methylcytosine dioxygenase 2)
- TP53BP1 (tumor protein p53 binding protein 1)
- TRBV20OR9-2 (T cell receptor beta variable 20/OR9-2 (non-functional))
- YWHAE (tyrosine 3-monooxygenase/tryptophan 5-monooxygenase activation protein epsilon)
